GO term: plastid thylakoid lumen
Species: Arabidopsis thaliana
Database: Gene Ontology annotations
Description: The volume enclosed by a plastid thylakoid membrane.
Identifier: GO:0031978
Parent terms: is a thylakoid lumen; part of plastid thylakoid
Child terms with annotated genes: chloroplast thylakoid lumen (66)
Aspect: cellular component
Evidence codes: IDA direct assay

Genes annotated directly (1):
- AT5G35100 (Cyclophilin-like peptidyl-prolyl cis-trans isomerase family protein): is active in, IDA PMID:35199452

Further genes annotated to more specific terms (66):
AT1G12250 AT1G18170 AT1G20810 AT1G21500 AT1G73655 AT1G76450 AT1G77090 AT2G28605 AT2G43560 AT2G44920 AT3G05410 AT3G09490 AT3G10060 AT3G15520 AT3G57680 AT3G60370 AT3G63540 AT4G02530 AT4G17740 AT4G19830 AT4G23895 AT4G23900 AT4G24930 AT4G26555 AT5G13410
AT5G46390 AT5G52970 AT5G53490 CHL CS26 CYP38 CYTC6A DEG1 DEG5 DEG8 DRT112 EDA3 FKBP13 HCF136 LPA19 NDPK3 NPQ1 PAM68 PETE1 PnsL1 PnsL2 PnsL3 PnsL4 Pnsl5 PPD1
PPD5 PPD6 PPL1 PQL3 PRXQ PSAN PSB27 PSBO1 PSBO2 PSBP-1 PSBP-2 PSBQ-2 PSBQA TL29 TLP18.3 YCF37
